Organism: Rattus norvegicus
Source: Gene Ontology annotations
Aspect: molecular function
Evidence codes: IBA biological aspect of ancestor; IEA electronic annotation; ISO sequence orthology

Genes annotated directly (5):
- Thumpd3: enables, IBA
- Trmt1: enables, IEA
- Trmt1l: enables, IEA; IBA
- Tarbp1 (tRNA guanosine 2 -O-methyltransferase TARBP1): enables, IEA; IBA
- Ftsj1 (FtsJ RNA 2'-O-methyltransferase 1): enables, IEA; ISO

Further genes annotated to more specific terms (6):
Mettl1, Trmt10a, Trmt10b, Trmt10c, Trmt11, Trmt5

GO term: tRNA (guanine) methyltransferase activity
Catalysis of the reaction: S-adenosyl-L-methionine + guanosine in tRNA = S-adenosyl-L-homocysteine + tRNA containing methylguanine.
Identifier: GO:0016423
Synonyms: tRNA (guanosine) methyltransferase activity
Parent terms: is a tRNA methyltransferase activity; is a S-adenosylmethionine-dependent methyltransferase activity
Child terms with annotated genes: tRNA (guanine(46)-N7)-methyltransferase activity (1); tRNA (guanosine(9)-N1)-methyltransferase activity (3); tRNA (guanine(37)-N1)-methyltransferase activity (1); tRNA (guanosine(34)-2'-O-ribose)-methyltransferase activity (1); tRNA (guanine(18)-2'-O-ribose)-methyltransferase activity (1); tRNA (guanine(10)-N2)-methyltransferase activity (1); tRNA (guanine(26)-N2)-dimethyltransferase activity (1); tRNA (guanine(6)-N2)-methyltransferase activity (1); tRNA (guanine(7)-N2)-methyltransferase activity (1); tRNA (guanine(27)-N2)-dimethyltransferase activity (1)
